# congenital myopathy 2B

Organism: Xenopus laevis
Source: Alliance of Genome Resources disease annotations
Evidence codes: IEA electronic annotation

A congenital myopathy that is characterized by severe hypotonia with lack of spontaneous movements and respiratory insufficiency, usually leading to death in infancy or early childhood and that has material basis in homozygous or compound heterozygous mutation in the ACTA1 gene on chromosome 1q42.

Associated genes (2):
- acta1.L (actin, alpha 1, skeletal muscle L homeolog): implicated via orthology, IEA based on ACTA1 (Hsa)
- acta1.S (actin, alpha 1, skeletal muscle S homeolog): implicated via orthology, IEA based on ACTA1 (Hsa)

Identifier: DOID:0081339
Synonyms: autosomal recessive congenital myopathy 2B; CMYO2B; CMYP2B; congenital myopathy 2B, severe infantile, autosomal recessive
Parent terms: is a autosomal recessive disease; is a congenital myopathy
